facial nerve disease
Caenorhabditis elegans, Alliance of Genome Resources disease annotations

A cranial nerve disease that is located in the facial nerve (seventh cranial nerve.

Identifier: DOID:1756
Synonyms: acquired facial neuropathy; cranial nerve VII diseases; cranial nerve VII disorders; Facial Myokymia; Facial Myokymias; facial nerve diseases
Parent terms: is a mouth disease; is a cranial nerve disease
Child terms with annotated genes: facial neuralgia (3); facial paralysis (10)
Evidence codes: IEA electronic annotation

Associated genes (2):
- atf-2 (Transcription factor atf-2): marker via orthology, IEA based on Atf2 (Rno)
- ndua-5 (putative NADH dehydrogenase): marker via orthology, IEA based on Ndufa5 (Rno)

Further genes annotated to more specific terms (13):
- ben-1 (Tubulin beta chain)
- cdk-5 (Cyclin-dependent-like kinase 5)
- cdka-1 (Cyclin-dependent kinase 5 activator 1)
- cyn-1 (Peptidyl-prolyl cis-trans isomerase 1)
- cyn-2 (Peptidyl-prolyl cis-trans isomerase 2)
- cyn-3 (Peptidyl-prolyl cis-trans isomerase 3)
- cyn-7 (Peptidyl-prolyl cis-trans isomerase 7)
- lgc-37 (Ligand-Gated ion Channel)
- mec-7 (Tubulin beta-1 chain)
- T22F3.12 (Peptidyl-prolyl cis-trans isomerase)
- tbb-1 (Tubulin beta chain)
- tbb-2 (Tubulin beta-2 chain)
- tbb-4 (Tubulin beta-4 chain)
